Organism: Rattus norvegicus
Source: miEAA, GO Annotations indirect mature

microRNAs (9):
rno-miR-1-3p, rno-miR-106b-5p, rno-miR-124-3p, rno-miR-181a-5p, rno-miR-200a-3p, rno-miR-206-3p, rno-miR-29b-3p, rno-miR-320-3p, rno-miR-93-5p

microRNA set: myoblast differentiation (GO:0045445)
